Set: MP_SHORT_LUMBAR_VERTEBRAE
Species: Mus musculus
Database: MSigDB 2026.2.Mm, Mammalian Phenotype Ontology
Description: reduced length of any or all of the six bony segments of the spine located anterior to the sacral vertebrae and posterior to the thoracic vertebrae
Exact source: MP:0004708

Members (7):
Fgfr3 Cpap Col2a1 Ror2 Usp14 Poc1a Pbxip1
